Relations of Homo sapiens SYNE1 in curated interaction databases, through Pathway Commons

SYNE1 interacts with ABI1 (BioGRID) [PMID 23414517]; ACBD5 (BioGRID) [PMID 34079125]; ACTC1 (BioGRID/HPRD) [PMID 12118075, 12408964]; AGO1 (IntAct) [PMID 17932509]; AGO2 (IntAct) [PMID 17932509]; AGR2 (BioGRID) [PMID 30575818]; AGRN (BioGRID) [PMID 29872149]; ANLN (BioGRID) [PMID 31586073]; ANPEP (BioGRID) [PMID 34709727]; APC (IntAct/BioGRID) [PMID 20936779]; APPL1 (BioGRID) [PMID 23414517]; ARRB2 (BioGRID) [PMID 26496610]; ATP2A1 (BioGRID) [PMID 34079125]; ATXN1 (BioGRID) [PMID 25959826]; AXDND1 (IntAct/BioGRID) [PMID 30021884]; B3GAT1 (BioGRID) [PMID 34079125]; BCAP31 (BioGRID) [PMID 33961781, 34079125]; BDKRB2 (IntAct/BioGRID) [PMID 28298427]; BIN1 (BioGRID) [PMID 26506308]; BIRC3 (BioGRID) [PMID 30948266]; BMI1 (IntAct/BioGRID) [PMID 24457600, 34316702]; BRAP (BioGRID) [PMID 23707952, 25820252]; BTG3 (IntAct) [PMID 35914814]; CALM1 (BioGRID) [PMID 15840729]; CALM2 (BioGRID) [PMID 15840729].
SYNE1 interacts with CALM3 (BioGRID) [PMID 15840729]; CAPN1 (BIND/HPRD) [PMID 12358155]; CAPN6 (BioGRID) [PMID 28514442, 33961781]; CDC37 (BioGRID) [PMID 25036637]; CDC42 (IntAct/BioGRID) [PMID 20936779, 31871319]; CDC5L (IntAct/BioGRID) [PMID 17043677, 31413325]; CEP170 (BioGRID) [PMID 26186194, 28514442]; CEP170P1 (BioGRID) [PMID 33961781]; CEP63 (IntAct/BioGRID) [PMID 17043677, 31413325]; CFH (BioGRID) [PMID 34943047]; CIT (BioGRID) [PMID 31586073]; CKAP4 (BioGRID) [PMID 34079125]; CLEC4D (BioGRID) [PMID 34709727]; CLEC4E (BioGRID) [PMID 34709727]; COL23A1 (BioGRID) [PMID 30021884]; CROCC (BioGRID) [PMID 28625779]; CTDNEP1 (BioGRID) [PMID 27880917]; CUL3 (BioGRID) [PMID 35563538]; CUL7 (BioGRID) [PMID 24711643]; CXADR (BioGRID) [PMID 34079125]; CYP2C9 (BioGRID) [PMID 34079125]; DDX23 (IntAct/BioGRID) [PMID 30021884]; DERL1 (BioGRID) [PMID 34079125]; DISC1 (IntAct/BioGRID/HPRD) [PMID 12812986, 17043677, 31413325]; DNAJC1 (BioGRID) [PMID 33957083].
SYNE1 interacts with DNAJC16 (BioGRID) [PMID 33957083]; DNAJC25 (BioGRID) [PMID 33957083]; DSCAM (IntAct) [PMID 35914814]; DSCR9 (IntAct) [PMID 35914814]; DTNBP1 (BioGRID) [PMID 17043677]; DVL2 (BioGRID) [PMID 34299191]; ECPAS (BioGRID) [PMID 20682791]; EFTUD2 (BioGRID) [PMID 28515276, 33961781]; ELOVL5 (BioGRID) [PMID 34079125]; EMD (IntAct/BioGRID/HPRD) [PMID 12163176, 17462627, 34079125]; EPHA1 (IntAct/BioGRID) [PMID 35384245]; ERGIC1 (BioGRID) [PMID 34079125]; ERGIC2 (BioGRID) [PMID 34079125]; ESR1 (IntAct/BioGRID) [PMID 31527615]; ESR2 (BioGRID) [PMID 29509190]; EXOC1 (IntAct) [PMID 31413325]; EZH2 (BioGRID) [PMID 24457600, 36517590]; FBXO2 (BioGRID) [PMID 33961781]; FKBP8 (BioGRID) [PMID 32877691]; FRAT2 (BioGRID) [PMID 33961781]; G3BP1 (IntAct) [PMID 34901782]; GAN (BioGRID) [PMID 26460568]; GBP7 (BioGRID) [PMID 33961781]; GJA1 (BioGRID) [PMID 34079125]; GJD3 (BioGRID) [PMID 34079125].
SYNE1 interacts with H1-5 (IntAct/BioGRID) [PMID 30021884]; HDAC1 (BioGRID) [PMID 26949739]; HDAC11 (BioGRID) [PMID 23752268]; HEY1 (BioGRID) [PMID 27129302]; HIF1AN (BioGRID) [PMID 26972000]; HMGN2 (IntAct/BioGRID) [PMID 30021884]; HSD17B11 (BioGRID) [PMID 34079125]; HSD3B7 (BioGRID) [PMID 34079125]; HSPA5 (BioGRID) [PMID 30021884]; HSPA8 (BioGRID) [PMID 32687490]; HTR1B (BioGRID) [PMID 33961781]; IFI16 (BioGRID) [PMID 25693804]; IFT57 (IntAct/BioGRID) [PMID 26186194, 28514442, 33961781]; ITSN1 (IntAct) [PMID 35914814]; KIF20A (BioGRID) [PMID 31586073]; LAMP2 (BioGRID) [PMID 34079125]; LAMP3 (BioGRID) [PMID 34079125]; LINC00839 (BioGRID) [PMID 30631154]; LMAN1 (BioGRID) [PMID 34079125]; LMNA (IntAct/BioGRID/HPRD) [PMID 11801724, 12163176]; LNPK (BioGRID) [PMID 34079125]; LRP3 (BioGRID) [PMID 33961781]; LRRC59 (BioGRID) [PMID 32788342, 34079125]; MAPK1 (BioGRID) [PMID 19861416]; MAPK3 (BioGRID) [PMID 19861416].
SYNE1 interacts with MAPK8IP2 (BioGRID) [PMID 21900206]; MARCHF5 (BioGRID) [PMID 32877691]; MCM2 (BioGRID) [PMID 25963833]; MEOX2 (BioGRID) [PMID 32296183]; MESD (BioGRID) [PMID 30021884]; MKRN2 (BioGRID) [PMID 32460013]; MKS1 (BioGRID) [PMID 19596800]; MMP19 (BioGRID) [PMID 33961781]; MORC3 (BioGRID) [PMID 26496610]; MRPL58 (BioGRID) [PMID 22939629]; MST1R (IntAct/BioGRID) [PMID 35384245]; MTCH2 (BioGRID) [PMID 32877691]; MTDH (BioGRID) [PMID 22199357]; MTNR1B (BioGRID) [PMID 26514267]; MUSK (BioGRID/HPRD) [PMID 10878022]; MYC (IntAct) [PMID 21150319]; MYCN (BioGRID) [PMID 35013218]; MYOM1 (IntAct/BioGRID) [PMID 23414517]; NDC80 (BioGRID) [PMID 34079125]; NDEL1 (IntAct/BioGRID) [PMID 17043677, 31413325]; NDUFB9 (BioGRID) [PMID 22939629]; NLN (BioGRID) [PMID 26344197]; NPM1 (BioGRID) [PMID 30021884]; NR3C1 (BioGRID) [PMID 31182584]; NRM (BioGRID) [PMID 33961781].
SYNE1 interacts with NTRK1 (BioGRID) [PMID 25921289]; NUDCD2 (BioGRID) [PMID 32665550]; NUP107 (BioGRID) [PMID 24927568]; NUP155 (BioGRID) [PMID 34079125]; NUP35 (BioGRID) [PMID 24927568]; NUP43 (BioGRID) [PMID 26912792]; NUP62 (BioGRID) [PMID 33961781]; OBSL1 (BioGRID) [PMID 24711643]; OPTN (BioGRID) [PMID 33545068]; OTULINL (BioGRID) [PMID 31056421]; PANX1 (BioGRID) [PMID 34079125]; PCNT (IntAct) [PMID 35914814]; PDE6D (BioGRID) [PMID 33961781]; PEX14 (BioGRID) [PMID 34079125]; PFN1 (BioGRID) [PMID 34079125]; PML (BioGRID) [PMID 19861416]; PPEF1 (IntAct/BioGRID) [PMID 28330616]; PPME1 (BioGRID) [PMID 26499835]; PRC1 (BioGRID) [PMID 31586073]; PRKDC (BioGRID) [PMID 30021884]; PRKN (BioGRID) [PMID 35509820]; PRMT8 (BioGRID) [PMID 18320585]; PRPF4 (BioGRID) [PMID 26496610]; PSMD14 (BioGRID) [PMID 30745168]; PTPN1 (BioGRID) [PMID 32877691].
SYNE1 interacts with PXMP2 (BioGRID) [PMID 34079125]; RAB11A (BioGRID) [PMID 34079125]; RAB25 (BioGRID) [PMID 37232246]; RAB35 (BioGRID) [PMID 34079125]; RAB3B (BioGRID) [PMID 34079125]; RAB4A (BioGRID) [PMID 34079125]; RAB5A (BioGRID) [PMID 34079125]; RAB7A (BioGRID) [PMID 34432599]; RAB9A (BioGRID) [PMID 34079125]; RAC2 (BioGRID) [PMID 31871319]; RARA (BioGRID) [PMID 30021884]; RBM39 (BioGRID) [PMID 28302793]; REEP5 (BioGRID) [PMID 34079125]; RHBDD1 (BioGRID) [PMID 31177093]; RHOA (BioGRID) [PMID 31871319]; RHOC (BioGRID) [PMID 31871319]; RHOD (BioGRID) [PMID 31871319]; RHOG (BioGRID) [PMID 31871319]; RHOT2 (BioGRID) [PMID 32877691]; RIGI (BioGRID) [PMID 32513696]; RNASEH2B (BioGRID) [PMID 26496610]; RND2 (BioGRID) [PMID 31871319]; RNF2 (BioGRID) [PMID 24457600]; RPL7A (BioGRID) [PMID 30021884]; RPN1 (BioGRID) [PMID 34079125].
SYNE1 interacts with RPN2 (BioGRID) [PMID 34079125]; RYBP (IntAct) [PMID 34316702]; S100A2 (BioGRID) [PMID 33961781]; S100A4 (BioGRID) [PMID 26496610]; SASH1 (BioGRID) [PMID 30480076]; SDHA (BioGRID) [PMID 22939629]; SEC61B (BioGRID) [PMID 34079125]; SEC62 (BioGRID) [PMID 32788342, 34079125]; SH3BP5 (IntAct/BioGRID) [PMID 17043677, 31413325]; SIRT7 (BioGRID) [PMID 22586326]; SLC25A46 (BioGRID) [PMID 32877691]; SLX4IP (BioGRID) [PMID 19596235]; SNCA (BioGRID) [PMID 36634849]; SOD1 (BioGRID) [PMID 26496610]; SSR1 (BioGRID) [PMID 34079125]; ST7 (BioGRID) [PMID 29395067]; STAT3 (BioGRID) [PMID 35140242]; STAU1 (BioGRID) [PMID 30948266]; STIM1 (BioGRID) [PMID 34079125]; STX4 (BioGRID) [PMID 34079125]; STX7 (BioGRID) [PMID 34079125]; STXBP3 (BioGRID) [PMID 30021884]; SUN1 (IntAct/BioGRID) [PMID 22632968, 33393904]; SUN2 (IntAct/BioGRID) [PMID 22632968, 30833792, 33058875, 33393904]; SUPT5H (BioGRID) [PMID 26496610].
SYNE1 interacts with SUZ12 (BioGRID) [PMID 24457600]; SYNE2 (IntAct) [PMID 33058875]; SYNE3 (BioGRID) [PMID 34079125]; TBC1D16 (BioGRID) [PMID 26496610]; TERF1 (BioGRID) [PMID 20811636]; TERF2 (BioGRID) [PMID 20811636]; TFRC (BioGRID) [PMID 34709727]; THOP1 (BioGRID) [PMID 26344197]; TLE4 (BioGRID) [PMID 33361760]; TMEM258 (IntAct) [PMID 28716842]; TMEM67 (BioGRID) [PMID 19596800]; TMPO (BioGRID) [PMID 34079125]; TMPRSS11B (BioGRID) [PMID 34709727]; TMPRSS2 (BioGRID) [PMID 34709727]; TMPRSS4 (BioGRID) [PMID 34709727]; TMT1A (BioGRID) [PMID 34079125]; TNFSF18 (BioGRID) [PMID 33961781]; TNIK (IntAct/BioGRID) [PMID 17043677, 31413325]; TP53 (BioGRID) [PMID 32807901]; TP53RK (IntAct/BioGRID) [PMID 23414517]; TRAF3IP1 (IntAct) [PMID 31413325]; TRIM25 (BioGRID) [PMID 29117863]; TRIM29 (BioGRID) [PMID 26496610]; TRIM67 (BioGRID) [PMID 36215168]; UBC (BioGRID) [PMID 23314748, 27182664].
SYNE1 interacts with USP21 (BioGRID) [PMID 27621083]; USP7 (BioGRID) [PMID 36243803]; VAPA (BioGRID) [PMID 28514442, 33961781]; VAPB (BioGRID) [PMID 28514442, 33961781]; VCL (BIND) [PMID 15163412]; VIRMA (BioGRID) [PMID 29507755]; VPS33B (BioGRID) [PMID 29778605]; WHAMMP3 (BioGRID) [PMID 33961781]; XIAP (BioGRID) [PMID 36243803]; YWHAG (BioGRID) [PMID 36931259]; YWHAH (BioGRID) [PMID 36931259]; YWHAZ (BioGRID) [PMID 36931259].
SYNE1 is in a complex with DMTN (CORUM) [PMID 22927433]; SUN1 (IntAct) [PMID 14681455, 22632968, 33393904]; SUN2 (IntAct) [PMID 14681455, 22632968, 33393904].